# HCC-827-GR5

Organism: Homo sapiens
Source: Enrichr library DepMap CRISPR GeneDependency CellLines 2023
Set type: genes whose CRISPR knockout reduces the fitness of a cancer cell line
Resource: https://depmap.org/

Genes (570):
AARS2, ABCD1, ABRAXAS1, ACOX1, ACSL3, ADAM11, ADAT2, ADAT3, ADSS2, ALAD, ANAPC7, ANKRD11, ANKRD49, AP1B1, AP1G1, AP3B1, APRT, ARF6, ARHGEF7, ARID1A, ARID2, ARMC10, ARPC2, ASCC3, ASF1B,
ATIC, ATP23, ATP5ME, ATP5MG, ATP5PF, ATP6V0A1, ATXN10, AUP1, AURKAIP1, AVPR1A, BACH1, BAP1, BARD1, BET1, BIRC6, BLM, BLTP2, BOLA3, BRAP, BRAT1, BRCA1, BRI3, BRMS1, C17orf58, C1D,
C6orf136, C9orf78, CA5A, CAD, CAMLG, CAMSAP1, CAND1, CARS2, CBFB, CCDC22, CCDC93, CCNC, CDC42EP2, CENPX, CEP131, CEP350, CEP43, CEP55, CEP85, CERS2, CFAP97D1, CHMP1A, CHRNG, CHTF8, CIAO2A,
CIRSR, CIT, CITED4, CNOT2, CNOT7, CNOT9, COA5, COASY, COG2, COG4, COG5, COG7, COIL, COMMD3, COMMD8, COP1, COQ2, COQ5, COQ7, COX14, COX18, COX4I1, COX5B, COX6B1, COX6C,
COXFA4, CPOX, CTAGE9, CUL2, CXCL2, CYB5B, CYB5R4, CYC1, DARS2, DDA1, DERL1, DERL2, DET1, DHX35, DICER1, DIDO1, DLG5, DLST, DMAC1, DNAJB11, DNAJB12, DNAJC19, DPY30, DROSHA, DSTN,
DUSP10, DUXA, E2F1, E2F3, EAF1, EARS2, EDC4, EFR3A, EGLN3, EIF5B, ELOA, EPOP, ERAL1, EXOC2, EXOC7, EXOC8, FAF2, FAM120A, FAM50A, FANCM, FARS2, FASTKD4, FBLIM1, FGFR1OP2, FIS1,
FKBP10, FLII, FOSL1, FOXRED1, FPGS, GAB1, GADD45GIP1, GFM1, GLRX3, GLRX5, GMNN, GOLGA6B, GON4L, GPATCH1, GPI, GTPBP8, H3C4, HAP1, HAPLN2, HARS2, HEATR5B, HEXIM1, HIF1AN, HIGD2A, HIKESHI,
HMBS, HMGA2, HNF1B, HNRNPA1, HSD17B10, HSD17B4, HSF1, HSP90AA1, HSP90AB1, HSPA13, IDH3A, IMPDH2, INTS10, INTS14, INTS15, IPPK, IREB2, IRF2BP2, ISCA1, IST1, ITGA3, ITGB1, ITPA, JMJD6, KAT2A,
KCNJ9, KCNK7, KDM8, KIF14, KIFBP, KLF16, KMT2D, KRABD5, KRTAP10-9, LAMTOR4, LARS2, LCMT1, LEMD2, LENG1, LENG8, LIG3, LIMD2, LIN37, LIN54, LRRC57, LSM14A, LST1, LUC7L2, MAEA, MAF1,
MAP3K11, MAPRE1, MARCHF5, MARK2, MAST2, MATR3, MBLAC1, MBTD1, MCMBP, MED7, MEIOC, MEMO1, MET, METTL1, METTL15, METTL17, MIB1, MIMS1, MIOS, MIPEP, MKLN1, MLX, MPRIP, MRE11, MRM2,
MRPL11, MRPL12, MRPL13, MRPL14, MRPL15, MRPL16, MRPL17, MRPL18, MRPL19, MRPL2, MRPL23, MRPL24, MRPL28, MRPL3, MRPL42, MRPL46, MRPL47, MRPL48, MRPL50, MRPL54, MRPL58, MRPL9, MRPS15, MRPS18B, MRPS18C,
MRPS2, MRPS25, MRPS26, MRPS27, MRPS30, MRPS31, MRPS33, MRPS35, MRPS6, MRPS7, MRPS9, MT1HL1, MT1X, MT2A, MTERF3, MTF1, MTFMT, MTIF2, MTMR4, MTO1, MTRF1L, NACA2, NARS2, NASP, NCOA4,
NDUFA1, NDUFA10, NDUFA13, NDUFA2, NDUFA5, NDUFA6, NDUFA8, NDUFA9, NDUFAF3, NDUFAF4, NDUFAF7, NDUFB2, NDUFB4, NDUFB5, NDUFB6, NDUFB8, NDUFC1, NDUFS1, NDUFS2, NDUFS3, NDUFS7, NDUFV1, NDUFV2, NFATC2IP, NFE2L3,
NFKBIE, NFRKB, NFYA, NGLY1, NKX2-1, NME2, NME6, NOA1, NRDC, NSMCE1, NSMCE2, NSRP1, NSUN4, OGA, OR4K1, OR4N2, OR7G1, OR7G2, OR7G3, OS9, OXSM, PARS2, PCNX3, PDCD5, PDCD6,
PDCD6IP, PDCL, PDE12, PDK2, PDSS1, PEX1, PEX10, PEX12, PEX13, PEX14, PEX19, PEX2, PEX5, PEX6, PHF23, PIP4K2C, PKN2, PLEKHM1, PMM2, PNISR, PNKP, POLR1G, POLR2M, POTEH, POU2F1,
PPP6C, PPP6R3, PRCC, PRKRIP1, PRORP, PRRC2A, PRUNE1, PSMF1, PSMG1, PTCD1, PTDSS1, PTGES2, PTK2, PTP4A2, PTTG1, PUM1, PXN, PYURF, QRSL1, RAB10, RAB14, RAB1A, RAB6A, RAB7A, RABIF,
RAD51B, RALGAPA1, RARS2, RASGRP2, RBM12, RBM33, RBM47, RBSN, RCC1L, RCOR1, RELA, REV3L, RFK, RGP1, RGPD4, RHOA, RICTOR, RMI2, RMND5A, RNF123, RNF25, RNF40, RPL41, RPRD1B, RPRD2,
RRAGA, RSAD1, RSRC2, RTN4IP1, RTRAF, RTTN, RUNX1, SAMD4B, SCG5, SCYL1, SDHB, SIAH1, SIVA1, SLC25A10, SLC25A26, SLC25A38, SLC25A5, SLC2A1, SLC33A1, SLC39A10, SLC39A6, SLC3A2, SLC4A7, SLC7A1, SLC7A5,
SLMAP, SNRNP48, SNRPA, SNX17, SOCS3, SOS1, SP2, SPNS1, SRRM2, SRSF9, SSBP1, SSBP3, STAT3, STEEP1, STIP1, STK40, SUCLA2, TACC3, TADA1, TADA2A, TADA2B, TAF3, TAF5L, TAF6L, TAFAZZIN,
TBC1D10C, TEAD1, TEDC1, TEFM, TFB1M, THAP5, TIMMDC1, TIPARP, TIPRL, TM2D1, TM2D2, TMA7, TMEM127, TMEM242, TMEM41B, TMEM50B, TMSB10, TMX2, TNS3, TOR2A, TOX4, TPRKB, TRIB1, TRIM46, TRMT10A,
TRMT10C, TRMT6, TRUB2, TSEN34, TSLIG3B, TSPAN31, TUBB4B, TUBD1, TUFM, TWNK, UBA5, UBA6, UBE2G2, UBE2H, UBE2K, UBE2S, UBE4B, UBIAD1, UFC1, UFM1, UMPS, UNC50, UQCC3, UQCC5, UQCC6,
UQCR10, UQCR11, UQCRB, UQCRQ, UROS, USE1, USF2, USP1, UXS1, VEZT, VIPAS39, VKORC1L1, VPS16, VPS29, VPS35L, VPS36, VPS39, VPS4A, VPS4B, VPS52, WAC, WAPL, WARS2, WDR26, WDR4,
WDR48, WDR73, WSB2, XRCC2, XYLT2, YEATS2, YPEL1, YPEL3, ZBTB12, ZC3H13, ZC3H3, ZC3H4, ZFC3H1, ZFP91, ZNF217, ZNF236, ZNF273, ZNF593, ZNHIT1, ZRANB2
